Organism: Caenorhabditis elegans
Source: WormEnrichr library RNAi Phenotypes WormBase 2018
Set type: genes associated with a phenotype

Genes (650):
abce-1, abi-1, acs-1, act-1, act-2, act-3, act-5, adm-4, ahcy-1, aldo-2, algn-2, ama-1, anmt-2, ant-1.3, apb-1, apm-1, aps-1, apy-1, arf-5, arp-11, arx-3, arx-7, B0250.7, bcf-1, bckd-1B,
ben-1, best-24, bet-1, bop-1, C05C12.1, C05C8.7, C09G4.4, C15A11.2, C15C8.7, C18E3.4, C25H3.7, C27F2.4, C32E12.4, C37C3.2, C47E12.2, C48B6.2, C50F4.6, C52D10.3, cap-2, cash-1, cav-1, cbp-1, cbp-3, ccr-4, cct-1,
cct-5, cct-6, cct-8, cdc-37, cdc-48.1, cdc-48.3, cdc-6, cdt-2, ced-10, ceh-24, ceh-27, ceh-32, ceh-51, ceh-86, ceh-91, ceh-92, cel-1, cfim-1, chd-3, chp-1, chtl-1, cki-1, clec-1, clec-178, clh-2,
clk-2, clpf-1, clsp-1, cogc-3, col-17, col-35, col-48, copb-1, copb-2, copd-1, copg-1, cox-6C, cpar-1, cra-1, crb-1, crim-1, csc-1, csn-1, csn-4, cul-1, cyc-2.1, cyh-1, cyk-1, cyk-4, cyp-42A1,
D2096.6, dars-1, dcap-1, dcn-1, dct-18, ddx-15, ddx-17, ddx-23, ddx-46, dgtr-1, dhcr-7, dhhc-8, dhs-3, dis-3, div-1, dnc-1, dnj-10, dnj-21, dnj-25, dnsn-1, dohh-1, dpm-1, dpm-3, dpy-2, dre-1,
dsh-2, dss-1, duo-1, E04F6.4, ears-2, eas-1, eat-6, eelo-2, efl-3, eftu-2, egl-18, egl-30, egl-43, egl-45, egl-46, ego-2, eif-1.A, eif-2alpha, eif-2Bbeta, eif-4A3, elo-2, elo-5, emb-5, ent-1, epc-1,
erfa-3, etr-1, evl-14, exos-1, exos-8, F10D11.6, F10D7.5, F10E7.5, F10E7.6, F10E7.9, F10G2.2, F13E6.2, F15A4.10, F15D3.4, F15D4.4, F23B12.4, F23F1.5, F23H12.5, F25E5.1, F25H8.2, F27C1.4, F29B9.5, F30A10.13, F30A10.2, F30A10.9,
F32D1.3, F32D8.13, F32D8.5, F33D11.10, F35G12.5, F37A4.6, F38A1.8, F38A5.22, F42C5.9, F48G7.5, F52C6.3, F53A3.7, F53H1.4, F54C9.9, F54D12.4, F55F8.2, F55F8.3, F56D2.2, F56F11.4, F57B10.8, F57B9.3, F57G9.7, F58B3.4, fah-1, fahd-1,
fath-1, fbf-2, fbxb-41, fib-1, fipr-1, fld-1, fnta-1, frm-10, ftt-2, gbf-1, gei-4, gfi-2, gfrp-1, gldi-11, glel-1, glit-1, gls-1, gna-2, gogo-1, gon-14, gpa-17, gpc-2, gpch-1, gsa-1, gsox-1,
gsp-1, gsp-2, gtl-1, gtnt-39, gut-2, H41C03.1, ham-3, hel-1, hil-6, his-32, his-41, hpo-18, hpo-34, hpx-2, hrg-2, hrpa-1, hrpf-2, hrpr-1, hsp-1, htz-1, icd-1, ifa-3, ifg-1, ify-1, ima-3,
imph-1, inf-1, ins-17, inx-19, ire-1, isw-1, ivph-3, jun-1, K03B4.1, K04C2.2, K04C2.5, K07B1.7, K08D12.3, K09H9.7, K12C11.6, K12H4.3, K12H4.5, kbp-1, kbp-4, kdp-1, kin-10, klp-15, klp-16, knl-3, laat-1,
ldb-1, leo-1, let-355, let-418, let-522, let-526, let-60, let-607, let-70, let-711, let-765, let-805, let-92, lev-11, lgc-46, lin-14, lin-3, lin-40, lin-41, lin-66, lmn-1, lon-1, lpd-2, lpd-6, lpd-8,
lpl-1, lsm-1, lsm-6, lsm-7, mag-1, mask-1, mat-1, mboa-6, mcm-2, mcm-3AP, mdt-10, mdt-15, mdt-19, mec-7, mek-2, mel-11, mes-6, mff-2, mig-38, mig-6, mix-1, mlt-9, mog-4, mpk-1, mrpl-23,
mrpl-28, mrpl-40, mrpl-41, mrpl-42, mrps-2, mrps-9, msp-50, msp-77, mtm-3, mtr-4, mua-3, mup-2, mup-4, myrf-1, natc-1, ncbp-1, ndk-1, nduf-9, nex-3, nhr-51, nhr-52, nlp-17, nlp-40, nmt-1, noah-2,
nobh-1, nosr-1, npp-13, npp-2, npp-20, nprt-1, nspb-1, nspb-2, nspb-3, nspb-4, nspb-5, nspd-5, nstp-3, ntl-2.1, ntl-3, nuo-6, orc-2, osr-1, paa-1, pal-1, par-6, pars-1, pars-2, pas-6, pat-3,
pat-6, pbs-1, pcf-11, pcyt-2.1, pek-1, pfd-2, pfk-1.2, pgs-1, pha-1, pign-1, pitr-1, pmk-2, pod-2, pole-2, ppcd-1, ppfr-4, ppk-1, pqn-59, pqn-80, prdx-2, pri-2, prp-21, prp-3, prp-38, prx-6,
pry-1, ptr-2, pygo-1, R02F2.7, rab-10, rab-7, rad-23, ran-1, rbm-22, rbm-25, rbm-39, rbm-42, rbpl-1, rfip-2, rgr-1, rhgf-3, rig-1, rike-1, riok-1, rmif-2, rod-1, rog-1, rotr-1, rpa-2, rpb-12,
rpb-2, rpb-6, rpb-7, rpl-12, rpl-13, rpl-15, rpl-18, rpl-18A, rpl-23, rpl-23A.1, rpl-3, rpl-35A, rpl-36, rpl-38, rpl-7A, rpl-8, rpl-9, rpn-1, rpn-2, rpn-3, rpn-5, rpn-7, rpoa-2, rps-11, rps-12,
rps-14, rps-15, rps-15A, rps-16, rps-18, rps-21, rps-23, rps-24, rps-27A, rps-28, rps-29, rps-3, rps-3A, rps-8, rpsa-1, rpt-1, rpt-3, rpt-4, rsp-8, rsr-1, rsr-2, rtfo-1, ruvb-1, ruvb-2, sams-1,
san-1, sbp-1, sca-1, sco-1, sdz-24, sdz-28, sec-10, sec-11, sec-23, sec-24.1, sec-61.A, sec-8, ser-3, set-16, set-23, sex-1, sft-4, sgt-1, sig-7, skn-1, skp-1, skr-1, skr-17, skr-2, sld-2,
sluh-7, sly-1, smap-1, smk-1, smn-1, smr-1, snap-1, snap-29, snpc-3.4, snpc-4, snr-1, snr-3, snr-4, snr-5, snr-7, snrp-40.2, snu-13, sox-2, spl-3, spt-5, sqt-3, sqv-5, src-2, srpa-68, srxa-6,
ssl-1, ssp-10, stim-1, stip-1, stl-1, stn-1, subs-4, sucg-1, swsn-1, swsn-3, swsn-4, syd-9, syf-2, syf-3, syp-2, syx-18, syx-5, T01C3.11, T01H3.2, T04A8.7, T04G9.4, T07A9.14, T07F8.4, T12C9.7, T19B10.2,
T20B12.3, T22H9.1, T23D8.3, T24H7.8, T26E3.4, T26G10.1, tads-1, taf-1, taf-5, tag-267, tag-335, tat-4, tbc-17, tcer-1, teg-4, tif-1A, tin-10, tin-9.1, tkr-3, tlk-1, tln-1, tmem-131, tnt-2, toc-1, tpst-1,
tpxl-1, trd-1, trr-1, try-5, tufm-2, uaf-1, uaf-2, uba-1, ubc-1, ubc-12, ubc-19, ubc-9, ulp-1, ulp-2, unc-112, unc-15, unc-32, unc-59, usp-39, utp-14, vab-10, vbh-1, vha-1, vha-11, vha-17,
vha-19, vha-3, vha-5, vhp-1, VM106R.1, vps-11, vps-28, W02H5.2, W04D2.4, W05F2.4, W09G12.7, wbp-4, wdr-12, wve-1, xpd-1, xpo-2, Y102A11A.3, Y105E8A.20, Y111B2A.12, Y119D3B.21, Y38C1AA.7, Y38E10A.24, Y38E10A.33, Y39B6A.3, Y41E3.1,
Y48A6C.4, Y48B6A.13, Y52B11A.10, Y54E10BL.1, Y54E10BR.2, Y57A10A.27, Y57E12AL.6, Y71F9AM.8, Y71F9B.6, Y73B3A.18, Y92H12A.5, Y92H12BL.1, Y95D11A.1, ykt-6, ZC247.1, ZC395.4, ZC434.4, zfp-2, ZK1127.4, ZK1240.1, ZK1248.11, ZK686.3, ZK856.11, ztf-3, ztf-8

Gene list: sick WBPhenotype:0000032
